Set: orlistat
Species: Homo sapiens
Database: Harmonizome dataset CTD Gene-Chemical Interactions
Link: http://ctdbase.org/detail.go?type=chem&acc=C055122
Set type: chemical
Association: gene-chemical associations by manual literature curation
Measurement: association by literature curation

Genes (49):
HBA1, ERN1, ADIPOQ, LIPF, CPB2, INS, DAGLA, ERBB2, LPL, PNLIP, LCAT, EIF4E, CCK, SKP2, CDKN1B, PPY, CAT, GIP, HMGCR, RB1, GCG, NTS, PRKAA1, GHRL, ETV4,
KDR, CASP8, NR1I2, FASN, CYP3A4, TNF, PON1, ABHD16A, ABHD12, EIF2A, NPY, CASP9, PNLIPRP2, PYY, NAPEPLD, LEP, PARP1, SLC22A2, CLPS, EIF2AK3, CEL, TNFSF10, PLA2G7, CASP3
